# Lymphoma_Islam02_31genes

Organism: Homo sapiens
Source: GeneSigDB
Tissue: Lymphoma
Study organism: Human
Platform: affy_HG-U95Av2
Source paper: PMID 11920564, Table5b1

Table 5b. Summary of the differentially expressed genes in XLA1: Decrease n=31  total number of genes showing average fold changes within a range of -1.9 to -40

Genes (25):
- H2BC10 (H2B clustered histone 10)
- RB1 (RB transcriptional corepressor 1)
- IL10 (interleukin 10)
- SELL (selectin L)
- CCND2 (cyclin D2)
- GABBR1 (gamma-aminobutyric acid type B receptor subunit 1)
- H2AC19 (H2A clustered histone 19)
- CKAP4 (cytoskeleton associated protein 4)
- DPYSL2 (dihydropyrimidinase like 2)
- USP6NL (USP6 N-terminal like)
- CHI3L2 (chitinase 3 like 2)
- IPCEF1 (interaction protein for cytohesin exchange factors 1)
- CSF2RB (colony stimulating factor 2 receptor subunit beta)
- EML2 (EMAP like 2)
- ME1 (malic enzyme 1)
- MNDA (myeloid cell nuclear differentiation antigen)
- ANXA2 (annexin A2)
- GSTT1 (glutathione S-transferase theta 1)
- H2BC11 (H2B clustered histone 11)
- RGS20 (regulator of G protein signaling 20)
- BCL11A (BCL11 transcription factor A)
- H3C12 (H3 clustered histone 12)
- CNN3 (calponin 3)
- TUBB2A (tubulin beta 2A class IIa)
- TUBB2B (tubulin beta 2B class IIb)
